TG(22:5(4Z,7Z,10Z,13Z,16Z)/o-18:0/22:6(4Z,7Z,10Z,13Z,16Z,19Z))
Homo sapiens, Harmonizome dataset HMDB Metabolites of Enzymes

Link: http://www.hmdb.ca/metabolites/HMDB55147
Set type: metabolite
Association: protein-metabolite associations by manual literature curation
Measurement: association by literature curation

Genes (34):
- LPL (lipoprotein lipase)
- APOA4 (apolipoprotein A4)
- LIPF (lipase F, gastric type)
- PLB1 (phospholipase B1)
- MOGAT1 (monoacylglycerol O-acyltransferase 1)
- LIPA (lipase A, lysosomal acid type)
- MOGAT2 (monoacylglycerol O-acyltransferase 2)
- APOA1 (apolipoprotein A1)
- MOGAT3 (monoacylglycerol O-acyltransferase 3)
- CETP (cholesteryl ester transfer protein)
- CPT2 (carnitine palmitoyltransferase 2)
- DGAT2 (diacylglycerol O-acyltransferase 2)
- SLC27A1 (solute carrier family 27 member 1)
- PNPLA4 (patatin like domain 4, phospholipase and triacylglycerol lipase)
- P4HB (prolyl 4-hydroxylase subunit beta)
- PNLIPRP2 (pancreatic lipase related protein 2 (gene/pseudogene))
- LIPE (lipase E, hormone sensitive type)
- LIPC (lipase C, hepatic type)
- MTTP (microsomal triglyceride transfer protein)
- CD36 (CD36 molecule (CD36 blood group))
- CEL (carboxyl ester lipase)
- APOB (apolipoprotein B)
- CPT1A (carnitine palmitoyltransferase 1A)
- DGAT1 (diacylglycerol O-acyltransferase 1)
- APOC3 (apolipoprotein C3)
- LIPG (lipase G, endothelial type)
- CES1 (carboxylesterase 1)
- PNPLA3 (patatin like domain 3, 1-acylglycerol-3-phosphate O-acyltransferase)
- CPT1B (carnitine palmitoyltransferase 1B)
- MGLL (monoglyceride lipase)
- PNLIP (pancreatic lipase)
- APOE (apolipoprotein E)
- APOA5 (apolipoprotein A5)
- PNLIPRP1 (pancreatic lipase related protein 1)
